Organism: Mus musculus
Source: miEAA, miRWalk GO mature

microRNAs (8):
mmu-let-7b-5p mmu-miR-124-3p mmu-miR-141-3p mmu-miR-149-5p mmu-miR-17-5p mmu-miR-181a-5p mmu-miR-297a-5p mmu-miR-448-3p

microRNA set: GO0030033 microvillus assembly
